Set: LINC00339
Species: Homo sapiens
Database: Enrichr library lncHUB lncRNA Co-Expression
Set type: genes whose expression correlates most with the named gene across public RNA-seq samples
Resource: https://amp.pharm.mssm.edu/lnchub/

Genes (100):
CDPF1, SYF2, B3GAT3, STK16, SSU72, RNF181, PEF1, CCDC71, LAMTOR4, WDR83OS, NSMCE1, HSCB, CENPS, CHMP6, TMEM60, WDR83, RPS19BP1, TRNAU1AP, OXLD1, NUDC, C12orf57, FMC1, HINT2, UROD, ZBTB48,
INO80B-WBP1, DNAJC8, DPH5, SWI5, PARK7, GEMIN6, TRAPPC3, RPA2, THAP3, COMMD4, GPANK1, METTL23, MED18, ANKRD13C-DT, SURF1, LSM10, ELP6, SMIM20, ARL6IP4, PFN4, SVBP, PFDN5, TMEM219, RWDD3, PPCDC,
MRPL53, CENPS-CORT, HMGN2, MRPL20, CZIB, DGCR6L, PIGV, AUNIP, UBE2J2, ATRAID, CUTA, TUT1, MECR, PEX39, ARL16, TMEM42, BOLA1, ZCWPW1, TMEM222, ARIH2OS, MRPL40, GPATCH3, TMEM256, EIF4EBP3, MTFR1L,
PMF1, HMGCL, ZMAT5, CCDC142, EIF2B3, ELAC1, RHCE, TAF12, ZNF691, SELENOH, XTBD1, HDDC3, RPL11, SNX17, PIGBOS1, VKORC1, RER1, IQCC, POP5, TZMP1, SLC66A1, MDP1, DNAJC30, IFT25, ZNHIT1
